Gene list: Lacrimoauriculodentodigital syndrome ORPHA:2363
Species: Homo sapiens
Database: Enrichr library Orphanet Augmented 2021
Set type: genes associated with a disease
Resource: http://www.orphadata.org/

Genes (102):
AC007325 ADCY5 ADGRL2 ADGRL3 AFDN AGAP1 AIF1L AMOTL2 ASAP3 BMP7 BOC CADPS2 CCDC3 CGNL1 CNTFR COBL COL4A5 CPE CXADR DAB2IP DDR1 DENND2B EFNB3 EFS ENAH
EPB41L1 EPB41L4B ERBB2 FAM13C FAT1 FBLN1 FGF10 FGFR2 FGFR3 FLRT3 FRZB GAREM1 GJA1 GPRC5B ID4 IGFBP5 KIAA1217 LGR4 LIFR LINGO1 LRATD1 LRIG3 LRP4 MAGI1 MAL2
MAPK4 MARK1 MPDZ MYH14 NCKAP1 NEBL NEO1 NOTCH3 NYNRIN OBSL1 PBX1 PCDH1 PCDH19 PCDH7 PDZRN3 PLEKHH1 PLXNB1 PRIMA1 PTN PTPN21 PTPRD PTPRF PTPRU RASL12 RBFOX2
SCARA3 SEMA5B SH3D19 SHC2 SHROOM2 SHROOM3 SMOC2 SORBS1 SOX9 SPARCL1 STOX2 SYT7 TEAD1 TJP1 TMEM47 TMEM98 TRABD2B TRIL TRIM2 TSPAN11 TSPAN6 UNC5B VANGL2 VWA1 WNK2
YAP1 ZNF423
